microRNA set: Znrf2
Species: Mus musculus
Database: miEAA, NPInter mature

microRNAs (7):
- mmu-miR-1192
- mmu-miR-203-3p
- mmu-miR-21a-3p
- mmu-miR-3470a
- mmu-miR-494-3p
- mmu-miR-495-3p
- mmu-miR-804
